microRNA: mmu-miR-338-3p
Species: Mus musculus
Database: DIANA-TarBase v9

Targets supported by HITS-CLIP (259):
Eif2ak4 Dhrs3 Ackr5 Aox3 Rad23a Jam2 Copa Nfib Agl Prrc2a Zbtb44 Pcif1 Cct7 Qdpr Itpr1 Cndp2 Kmt2c Adamts1 Tnpo1 Gc Sult1b1 Abcb4 Azin1 Fndc3a Mdh2
Smc5 Arhgef10l Birc6 Huwe1 Ipo13 Adam9 Svil Hpn Nsd1 Tut4 Maf Brms1 Esrp2 Mrps16 Pcx Abcc2 Or5m3b Dgkd Slc39a14 Atp5f1a Gmps Cd47 Etfa Xpo7 Ang
Lhpp Baz2a Parvb Usp4 Map3k2 Nedd4 Mafb Prpf8 Atrn Adap2 Gls2 Ankrd17 Nfia Lmtk2 Hprt1 Dync1h1 Polr2a Taf2 Bloc1s6 Capn15 Sephs1 S2bpcox16 Ganab Hnrnpl Supt6
Lrrc3 Numa1 Samtor Slc26a1 Mpeg1 Cox4i1 Srebf1 Bbip1 Klhl24 Hspa5 Lamp2 Xdh Cox11 Agpat2 Fam32a Myo1b Ing5 Ttc36 Iars2 Aars1 Pak2 Glul Dcxr Tm7sf2 Adk
Setdb1 Acaa1b Dnajb9 Tkfc Maml2 Ets1 Acsm3 Dnajc13 Ndufaf4 Ralgapa1 Slc38a4 F2 Nfe2l1 Krt8 Uqcrc2 Gnaq Runx1t1 Arrdc3 Psmd2 Erbb3 Nln Akr1d1 Usp9x Atxn1 Ephb4
Zbtb10 Mttp Rnf214 Ubr4 Fn1 Cltc Akr1c14 Echdc1 Dmgdh Cul1 Onecut2 Rab3gap1 Slc25a46 Gja4 Iffo2 Myo18a Tut7 Atf4 Hspa9 Pja2 Sec24d Apmap Calu Echs1 Aldh6a1
Erbb2 Abca1 Ahnak Pim3 Mrpl24 Cnot3 Acly Kif2a Hspg2 Zfp36 Mrps7 Spata20 Gch1 Klhl22 Oxsm Fbp1 Fbxo21 Ptprb Las1l Zfhx4 Ociad2 Lrg1 Lrp1 Urgcp Arhgap1
Tdo2 Btg2 Fah Acacb Chmp7 Msmo1 Htt Ubr2 Smarcd2 Fbxw8 Herpud1 Ldah Mlxip Inpp5f Lsm14a Mapk6 Klc1 Dab2ip Cwf19l2 Fos Gulo Akap1 Pccb Ca8 Pemt
Eif5 Trmt61a Acads Wapl Dhx15 Sptan1 Psmb4 Msh2 Pcbp1 Adh5 Nfat5 Acsl4 Ptbp3 Sdha Znfx1 Fzd4 Pgm1 Med13 Cbfb Brwd1 Rtcb Reln Akr1c6 Myo1c Amy1
Cse1l Cyth1 Mtpn Pdcd4 Tat Uox Phaf1 Tns1 Ankmy2 Cct3 Sema4g Eif4g1 Rlf Usp14 Mmachc Bcl9l Yipf3 Ndufb10 Slc16a10 Rc3h1 Psma1 Acin1 Homez Rxra Cyfip1
Bhlhe40 Pah Eif1a Id3 Trap1 Pck1 Prox1 Tm4sf4 Trub1
